DG(22:5(4Z,7Z,10Z,13Z,16Z)/22:5(4Z,7Z,10Z,13Z,16Z)/0:0)
Homo sapiens, Harmonizome dataset HMDB Metabolites of Enzymes

Link: http://www.hmdb.ca/metabolites/HMDB07728
Set type: metabolite
Association: protein-metabolite associations by manual literature curation
Measurement: association by literature curation

Genes (120):
AGK AKAP13 ARAF ARHGAP29 ARHGAP45 ARHGEF2 ARHGEF28 AWAT1 AWAT2 BRAF CDC42BPA CDC42BPB CDC42BPG CDIPT CDS1 CDS2 CEL CHN1 CHN2 CHPT1 CIT DAGLA DAGLB DEF8 DGAT1
DGAT2 DGAT2L6 DGKA DGKB DGKD DGKE DGKG DGKH DGKI DGKK DGKQ DGKZ GAL3ST1 GMIP KSR1 KSR2 LIPC LIPE LIPF LIPG LPL MOGAT1 MOGAT2 MOGAT3 MYO9A
MYO9B PCYT1A PDZD8 PGS1 PITPNM1 PLCB1 PLCB2 PLCB3 PLCB4 PLCD1 PLCD3 PLCD4 PLCE1 PLCG1 PLCG2 PLCH1 PLCH2 PLCZ1 PLEKHM1 PLEKHM1P1 PLEKHM3 PLPP1 PLPP2 PLPP3 PNLIP
PNLIPRP1 PNLIPRP2 PNLIPRP3 PNPLA2 PNPLA3 PNPLA4 PRKCA PRKCB PRKCD PRKCE PRKCG PRKCH PRKCI PRKCQ PRKCZ PRKD1 PRKD2 PRKD3 RACGAP1 RAF1 RAPGEF2 RASGRP1 RASGRP2 RASGRP3 RASGRP4
RASSF1 RASSF5 ROCK1 ROCK2 SGMS1 SGMS2 SNTG1 STAC STAC2 STAC3 TNS2 TRPC3 TRPC6 TRPC7 UNC13A UNC13B UNC13C VAV1 VAV2 VAV3
